GeneRIF Biological Term Annotations
Organism: Homo sapiens
Source: Harmonizome
Statements describing functions of genes distilled from biomedical publications

## doubts
Genes: CFTR, NOS3, PAX8, TUBB

## her2mutant
Genes: ERBB2, MTOR, PIK3CA

## hallmarked
Genes: SNCA, TPPP, VHL

## provwf
Genes: F2, VWF

## reconciling
Genes: ABCB1, STMN2, VEGFA

## k85
Genes: KRT85, LACRT

## mts1
Genes: CDH1, MYH10, MYH9, S100A4

## microglias
Genes: IL1A, S100B

## brca1like
Genes: BARD1, BRCA1, SCGB3A1

## etrab
Genes: EDN1, EDNRA, EDNRB

## dls
Genes: APP, BRCA1, BRCA2, CRYGS, SEPTIN8

## dyingback
Genes: MAPT, SOD1

## zinconly
Genes: ARMS2, CFH

## eipa
Genes: SCNN1A, SCNN1D, SMN2

## cdand
Genes: TLR4, TNFRSF6B

## taps
Genes: ASPRV1, TAP1, TAP2

## perceptive
Genes: GJB2, SLC4A11

## immunities
Genes: DEFB1, DEFB103B, DEFB4A

## lull1
Genes: HSPA8, KLHL14, TOR1A, TOR1AIP2

## hcmec
Genes: IL18, NFKB1, PTEN

## dnaencoded
Genes: MT-ATP6, TACO1

## ncx2
Genes: SLC8A1, SLC8A2, SLC8A3

## affiliative
Genes: AVP, OXT, OXTR, PRL, PRLR

## sicam
Genes: APOA4, ICAM1, PON1, SELE, VCAM1, VEGFA

## c985ct
Genes: BMP15, BSCL2

## washdependent
Genes: WASHC2C, WASHC1

## ascribe
Genes: FBXO31, TP53

## kapbeta2
Genes: IPO5, TNPO1

## brca2focus
Genes: BRCA1, BRCA2, PALB2

## hhsm21
Genes: PPP1R12A, ROCK1

